autosomal recessive nonsyndromic deafness 107
Xenopus tropicalis, Alliance of Genome Resources disease annotations

An autosomal recessive nonsyndromic deafness that has material basis in compound heterozygous mutation in the WBP2 gene on chromosome 17q25.

Identifier: DOID:0080262
Synonyms: autosomal recessive deafness 107; DFNB107; HEARING LOSS, AUTOSOMAL RECESSIVE 107; WBP2-RELATED CONDITION
Parent terms: is a autosomal recessive nonsyndromic deafness
Evidence codes: IEA electronic annotation

Associated genes (1):
- wbp2 (WW domain binding protein 2): implicated via orthology, IEA based on WBP2 (Hsa)
